# hap1

Organism: Homo sapiens
Source: Harmonizome dataset GeneRIF Biological Term Annotations
Set type: biological term
Association: gene-biological term associations from literature-supported statements describing functions of genes
Measurement: association by literature curation

huntingtin-associated protein 1. Huntington's disease (HD), a neurodegenerative disorder characterized by loss of striatal neurons, is caused by an expansion of a polyglutamine tract in the HD protein huntingtin. This gene encodes a protein that interacts with huntingtin, with two cytoskeletal proteins (dynactin and pericentriolar autoantigen protein 1), and with a hepatocyte growth factor-regulated tyrosine kinase substrate. The interactions with cytoskeletal proteins and a kinase substrate suggest a role for this protein in vesicular trafficking or organelle transport. Several alternatively spliced transcript variants encoding different isoforms have been described for this gene. [provided by RefSeq, Jul 2008] (NCBI Entrez Gene Database, 9001)

Genes (12):
- ADORA2A (adenosine A2a receptor)
- APEX1 (apurinic/apyrimidinic endodeoxyribonuclease 1)
- BDNF (brain derived neurotrophic factor)
- DCTN1 (dynactin subunit 1)
- HAP1 (huntingtin associated protein 1)
- HTT (huntingtin)
- IL6 (interleukin 6)
- OGG1 (8-oxoguanine DNA glycosylase)
- PCM1 (pericentriolar material 1)
- REST (RE1 silencing transcription factor)
- RILP (Rab interacting lysosomal protein)
- VDR (vitamin D receptor)
